invasive aspergillosis
Mus musculus, Rat Genome Database disease ontology annotations

An aspergillosis that is a serious fungal infection of the lung with pneumonia caused by Aspergillus, which spreads to other parts of the body through bloodstream in patients with acute leukemia and recipients of tissue transplants. Clinical symptoms include pulmonary nodules and hemorrhage.

Identifier: DOID:0050073
Synonyms: Allergic Bronchopulmonary Mycoses; Allergic Bronchopulmonary Mycosis; Aspergilloses, Lung; Bronchopulmonary Aspergillose; Bronchopulmonary Aspergilloses; Bronchopulmonary Aspergillosis
Parent terms: is a aspergillosis; is a Invasive Fungal Infections
Child terms with annotated genes: pulmonary aspergilloma (1); allergic bronchopulmonary aspergillosis (13)
Evidence codes: IEP expression pattern; IMP mutant phenotype; ISO sequence orthology

Genes annotated directly (23):
- Ager (advanced glycosylation end product-specific receptor): IMP PMID:21423669
- Ccl2 (C-C motif chemokine ligand 2): severity, IMP PMID:11160230 | treatment, ISO PMID:12917249
- Ccl20 (C-C motif chemokine ligand 20): IEP PMID:20926800
- Ccr6 (C-C motif chemokine receptor 6): disease progression, IMP PMID:17379855
- Chia1 (chitinase, acidic 1): treatment, ISO PMID:24155872
- Chit1 (chitinase 1): ISO PMID:24155872 | treatment, IEP PMID:33468116
- Cxcr3 (C-X-C motif chemokine receptor 3): ISO PMID:17298426
- Cybb (cytochrome b-245, beta polypeptide): IMP PMID:24054721
- Cyp2c38 (cytochrome P450, family 2, subfamily c, polypeptide 38): treatment, ISO PMID:26861072
- Dennd1b (DENN domain containing 1B): ISO PMID:24712925
- Elane (elastase, neutrophil expressed): IMP PMID:24054721
- Fgf2 (fibroblast growth factor 2): treatment, ISO PMID:23303813
- Il17a (interleukin 17A): severity, IMP PMID:21807912
- Il1a (interleukin 1 alpha): ISO PMID:18484169
- Il1b (interleukin 1 beta): ISO PMID:18484169
- Itih4 (inter alpha-trypsin inhibitor, heavy chain 4): ISO PMID:24360996
- Mbl2 (mannose-binding lectin (protein C) 2): ISO PMID:17311505 | treatment, ISO PMID:17335555
- Plat (plasminogen activator, tissue): ISO PMID:24712925
- Ptx3 (pentraxin related gene): ISO PMID:28487045; ISO PMID:29020397; ISO PMID:29964232 | severity, ISO PMID:30275011 | susceptibility, ISO PMID:29020397
- S100b (S100 protein, beta polypeptide, neural): IMP PMID:21423669
- Tlr2 (toll-like receptor 2): IMP PMID:16113258
- Tlr4 (toll-like receptor 4): susceptibility, ISO PMID:18275280
- Vegfa (vascular endothelial growth factor A): ISO PMID:24712925 | treatment, ISO PMID:23303813

Shown not to apply (1):
- Ptx3 : no association, ISO PMID:29020397

Further genes annotated to more specific terms (11):
Tnf, H2-Ab1, Icam1, Ighe, Tnfrsf1a, Cftr, Ccr1, Ccr2, Tlr9, H2-Eb1, Ccl17
